Relations of Homo sapiens TRIM2 in MSigDB transcription factor motif sets, through Pathway Commons

TRIM2 has its expression controlled by CDX2; FOXF2; FOXJ2; LEF1; MYB; PAX2; SOX9.